Arthropathy associated with infection
Homo sapiens, DisGeNET, all sources

UMLS: C0157749
Class: Disease or Syndrome

Score below 0.1, mostly text-mined (6):
CRP, IL6, CASP1, FUT4, LCN2, SMUG1
